Organism: Homo sapiens
Source: ChEA3 tissue library, lymphatic
Content: genes co-expressed with the factor in samples of this tissue

Co-expressed genes (300):
CRIM1 FLRT2 PLSCR4 OTOF ADAMTS18 MARCKS DNAJB4 EXOC6 CDH5 TMX2P1 GNG12 NALCN ELAPOR2 NXN TXNDC5 EFEMP1 HTR1B MSANTD3 TFPI ADRB1 ARSJ KLHL4 NYAP1 ZNF521 LRCH2
ANGPT2 AWAT2 MCFD2 APP DDAH1 TM4SF18 SEMA3A BMP4 SORBS2 NECTIN3 CTDSPL PCDHGA11 SCN5A B3GLCT MYCT1 ALDH1A1 PPFIBP1 NRARP BMX ST6GALNAC3 ANXA2 NID1 PRRG1 COL4A1 DPY19L1
CALU BMP6 HHIP AK5 IGF2BP2 LIMS1 ITGA6 CAVIN2 HOXD10 GLCE PRXL2A ADGRL4 PCDHGB7 ENKUR CDK2AP1 MFRP MAP7D3 APLP2 TMEFF1 KCTD12 SHE PRSS12 CAV1 AGPS TGFB2
CFAP58 RP11-115L11.1 GNG11 TSPAN12 JAG1 UACA NFIB MYLK2 NRG3 TBX1 NHSL1 RAI14 KCNIP1 MYH10 HOXD1 C8orf48 YES1 C1orf115 CAV2 CNN3 ARHGAP29 THSD7A ARHGEF28 KIF1C PXDN
JCAD ULBP3 SLC2A7 WWC2 GJA1 DIPK2B MID1 ASAP2 CLEC14A RP11-748H22.1 SLC2A12 CYP2AC1P CDH13 CARD6 LAYN WWTR1 PECAM1 GIPC2 CPNE2 LAMA4 AC108463.2 ERG ARRB1 QKI VKORC1L1
CALHM4 SEPTIN11 PIEZO2 ZC3H7B TGFBR2 ANKRD1 PDP1 FBXL7 SLC30A3 CLDN11 STX3 P4HA3 IL6ST ACVRL1 TJP1 C1GALT1P2 BTBD10 RP11-212D19.4 SNCA ITGA2 PROX1 SH3BGRL2 LIMS3 LOX PGAP4
MFAP2 PTGFRN USP13 MYZAP PHACTR2 GFRA1 CLEC1A GALNT18 BCAT1 ZNF697 RNF152 SPESP1 COL4A2 GALNT1 CNTNAP3 S100A16 PTPN14 BACE2 ZFYVE9 AC112198.1 LAMP3 TEK GCOM1 ADAM9 L3MBTL3
TSPAN18 CDC42BPA ATF6 PDIA5 PAWR RPS6KA2 CNTNAP3B EPHB4 GNAI2 RBMS2 CACNG6 PIR CD9 ZFHX4 RASSF8 TAL1 FZD9 MOV10L1 ATP6V1G3 RP11-1012A1.7 EDN1 FRMD6 CCNYL1 BCAR1 STK32B
NRP2 AFAP1L1 FAM171A1 HEY1 PAFAH1B2 LRP6 AFAP1 THBS1 TULP3 MPDZ CH17-296N19.1 NOVA2 PCDHGB4 COL8A1 TSPAN5 RHOJ SULT1C4 TM4SF1 ZSWIM5 VANGL1 RP11-386I14.2 ARHGAP21 SH3D19 MRPL50P2 HOXB8
MANSC1 HOXD9 ARMCX2 LDB2 HOXA2 HSP90AB2P SMURF2 RPL6P27 RP11-382A20.3 SEPTIN10 FGF14 RP11-322E11.6 KIF3C GNS SKIDA1 EHD2 BTBD1 P3H4 LRRC1 CTNND1 PAQR3 COX6A1P2 TMEM88 RP11-403B2.10 RP11-1060J15.5
GIMAP8 TRPC6 MID2 RP13-444K19.1 CHCHD4P4 SMAD9 EFNA5 RP11-598P20.5 CTNNA1 TUBB2BP1 FTH1P15 FAT4 FAM171A2 PRSS23 FKBP9 PDE8A RPL12P14 HMGA1P1 RP11-386G11.11 RBM17P2 SLC4A11 PSMD12P1 GS1-184P14.2 CTD-2135J3.4 F2RL1
AC009065.1 DOCK9 NR2F1 PLS3 PTX3 GCNT2P1 TLR4 TIPE3 MMRN1 TUBB6 PCDHGA2 NHSL2 EPB41L2 RP3-399J4.2 ANLN RPL37P6 LYPD6 CYP26C1 AKAP12 GCNT2 UBE2SP1 IPO7 LAMC1 SNRPEP4 AC073109.2

Transcription factor: PURG (purine rich element binding protein G)
